high-density lipoprotein particle assembly
Bos taurus, Gene Ontology annotations

The non-covalent aggregation and arrangement of proteins and lipids to form a high-density lipoprotein particle.

Identifier: GO:0034380
Synonyms: HDL assembly
Parent terms: is a plasma lipoprotein particle assembly
Aspect: biological process
Evidence codes: IEA electronic annotation; ISS sequence or structural similarity

Genes annotated directly (1):
- APOE (apolipoprotein E): involved in, IEA; ISS

Genes annotated directly: involved in, IEA (4):
- ABCA1 (ATP binding cassette subfamily A member 1)
- ABCA7 (ATP binding cassette subfamily A member 7)
- APOA1 (apolipoprotein A1)
- APOA2 (apolipoprotein A2)
